GO term: protein oxidation
Species: Mus musculus
Database: Gene Ontology annotations
Description: The modification of a protein amino acid by oxidation.
Identifier: GO:0018158
Synonyms: protein amino acid oxidation
Parent terms: is a protein modification process
Child terms with annotated genes: peptidyl-lysine oxidation (3)
Aspect: biological process
Evidence codes: IMP mutant phenotype; ISO sequence orthology; ISS sequence or structural similarity

Genes annotated directly (7):
- Apoa1 (apolipoprotein A-I): involved in, ISS; ISO
- Apoa2 (apolipoprotein A-II): involved in, ISO
- Blvra (biliverdin reductase A): acts upstream of or within, IMP (occurs in erythrocyte; has input Prrx2) PMID:29195835
- Gpx1 (glutathione peroxidase 1): acts upstream of or within, IMP (occurs in liver) PMID:10428770
- Lox (lysyl oxidase): acts upstream of or within, ISO PMID:18586678
- Naglu (alpha-N-acetylglucosaminidase (Sanfilippo disease IIIB)): acts upstream of or within, IMP PMID:19409882
- Sumf1 (sulfatase modifying factor 1): involved in, ISS; ISO

Further genes annotated to more specific terms (2):
- Loxl2 (lysyl oxidase-like 2)
- Loxl3 (lysyl oxidase-like 3)
